# Pharyngeal Neoplasms

Organism: Rattus norvegicus
Source: Rat Genome Database disease ontology annotations
Evidence codes: ISO sequence orthology

Tumors or cancer of the PHARYNX.

Genes annotated directly (1):
- Adh7 (alcohol dehydrogenase 7 (class IV), mu or sigma polypeptide): ISO from CTD PMID:18500343

Further genes annotated to more specific terms (187):
Kat6a, RT1-Bb, Rassf2, Uhrf1, Fat1, Kdr, St3gal4, Erbb3, Pik3ca, Fosl2, Gas2, Tlk1, Srcap, Isyna1, Bcl11a, Gas6, Brd1, Bcorl1, Cr2, Wif1, Top2a, Mir31, Ednra, Xpc, Sox11,
Gins2, Cmtr2, Vcan, Gucy1a1, Prkdc, Trpa1, Map2k2, Ppia, Mir155, Fgfr4, Irx4, Mybl1, Smc1a, Ezh2, Fgf16, Smarce1, Kdm6b, Slc24a3, Fbxw7, Tet2, Crebbp, Mir154, Myb, Idh1, Gpx1,
Efnb2, Fancm, Morf4l1, Maml3, Sox4, Bcl2, Mmp2, Calr, Igfbp2, Marcks, Mir423, Fubp1, Mtus1, Arid4b, Magi1, Arid5b, Kmt2d, Kdm3a, Cttn, Tnfaip3, Rad52, Bap1, H1f4, Uchl1, Cyp2e1,
Flt1, Stat3, Serpinf1, Smarcb1, Brca1, Notch1, Mecom, Xrcc1, Dapk1, Muc5b, Vegfa, Mapk14, Ntrk3, Mir222, Dtx4, Atrx, Gstm1, Tert, Ndrg1, Pten, Hras, Hnf1a, Pcsk1n, Btk, Chrna5,
Foxp2, Pdzk1, Aqp1, Jag1, Mir196a2, Krt15, Mst1r, Tnfrsf19, Pygb, Kansl1, Cxcr4, Mycbp, Mark2, Dab2ip, Magi2, Atm, Wrap53, Arid1a, Fgfr2, Src, Nsd1, Cd163, Jak2, Mlc1, Mycn,
Mill1, Homer3, Egfr, Sod2, Xrn2, En1, Wnt5b, Cntn6, Grin2a, Erbin, Mier2, Csf1r, Tp53, Espl1, Slc3a2, Il17rd, Mga, Snrpd1, Bcor, Ep300, Snrpe, Fanca, Ern1, Nfib, Ccnd1,
Snrpf, Jak3, Atr, Fgfr3, Ccnd2, Jmjd1c, Itgb4, Spen, Ddr2, Krt5, Ctps1, Cdh1, Aspm, Rbfox2, Arid2, Kdm6a, Efhd1, Slc7a5, Rac1, Insrr, Son, Foxo3, Nos2, RT1-Db1, Dtl,
Snrpg, Braf, Smarca2, Kmt2c, Clptm1l, Setd2, Map2k4, Neto2, RT1-Ba, Smarca4, Nos3, Mir132

Identifier: DOID:9002346
Synonyms: pharyngeal neoplasm; pharynx neoplasm; pharynx neoplasms
Parent terms: is a Pharyngeal Diseases; is a Otorhinolaryngologic Neoplasms
Child terms with annotated genes: pharynx cancer (175); Oropharyngeal Neoplasms (120); Hypopharyngeal Neoplasms (1); Nasopharyngeal Neoplasms (77)
